# GO0008290 f actin capping protein complex

Organism: Homo sapiens
Source: miEAA, miRWalk GO mature

microRNAs (26):
hsa-miR-30c-5p hsa-miR-130b-3p hsa-miR-9-5p hsa-miR-34a-5p hsa-miR-221-3p hsa-miR-107 hsa-miR-375-3p hsa-miR-331-3p hsa-miR-7-5p hsa-miR-3934-5p hsa-miR-16-5p hsa-miR-140-3p hsa-miR-124-3p hsa-miR-503-5p hsa-miR-324-3p hsa-miR-103a-3p hsa-miR-1301-3p hsa-miR-1-3p hsa-miR-122-5p hsa-miR-21-5p hsa-miR-1915-5p hsa-miR-484 hsa-let-7b-5p hsa-miR-20a-3p hsa-miR-130b-5p
hsa-miR-24-3p
